negative regulation of G1 to G0 transition (GO:1903451)
Homo sapiens, miEAA, GO Annotations indirect mature

microRNAs (128):
hsa-miR-106a-5p, hsa-miR-106b-5p, hsa-miR-10b-5p, hsa-miR-1207-5p, hsa-miR-1225-3p, hsa-miR-1228-3p, hsa-miR-1233-5p, hsa-miR-1247-3p, hsa-miR-1249-5p, hsa-miR-125a-5p, hsa-miR-125b-1-3p, hsa-miR-125b-5p, hsa-miR-1264, hsa-miR-1285-3p, hsa-miR-1296-3p, hsa-miR-149-3p, hsa-miR-150-3p, hsa-miR-150-5p, hsa-miR-151a-5p, hsa-miR-155-3p, hsa-miR-15a-5p, hsa-miR-16-5p, hsa-miR-17-5p, hsa-miR-185-5p, hsa-miR-18a-5p,
hsa-miR-1909-3p, hsa-miR-194-3p, hsa-miR-1972, hsa-miR-19a-3p, hsa-miR-19b-3p, hsa-miR-200a-3p, hsa-miR-20a-5p, hsa-miR-2110, hsa-miR-214-3p, hsa-miR-214-5p, hsa-miR-221-3p, hsa-miR-222-3p, hsa-miR-223-3p, hsa-miR-24-3p, hsa-miR-25-3p, hsa-miR-26a-1-3p, hsa-miR-27a-3p, hsa-miR-28-3p, hsa-miR-28-5p, hsa-miR-300, hsa-miR-3065-5p, hsa-miR-30a-5p, hsa-miR-30b-5p, hsa-miR-30c-5p, hsa-miR-30d-5p,
hsa-miR-30e-5p, hsa-miR-3165, hsa-miR-324-5p, hsa-miR-330-3p, hsa-miR-34a-5p, hsa-miR-3529-3p, hsa-miR-375-3p, hsa-miR-377-3p, hsa-miR-4271, hsa-miR-4276, hsa-miR-4286, hsa-miR-4306, hsa-miR-4434, hsa-miR-4510, hsa-miR-4516, hsa-miR-4531, hsa-miR-454-3p, hsa-miR-4644, hsa-miR-4650-5p, hsa-miR-4651, hsa-miR-4682, hsa-miR-4697-3p, hsa-miR-4725-3p, hsa-miR-4728-5p, hsa-miR-4736,
hsa-miR-4763-3p, hsa-miR-4795-5p, hsa-miR-485-5p, hsa-miR-491-5p, hsa-miR-5003-5p, hsa-miR-504-5p, hsa-miR-505-5p, hsa-miR-513b-3p, hsa-miR-518c-3p, hsa-miR-5193, hsa-miR-5196-3p, hsa-miR-5197-5p, hsa-miR-5587-3p, hsa-miR-5693, hsa-miR-5702, hsa-miR-5703, hsa-miR-605-5p, hsa-miR-608, hsa-miR-612, hsa-miR-6127, hsa-miR-6129, hsa-miR-6130, hsa-miR-6133, hsa-miR-622, hsa-miR-638,
hsa-miR-660-3p, hsa-miR-663a, hsa-miR-6722-3p, hsa-miR-6731-5p, hsa-miR-6749-3p, hsa-miR-6751-5p, hsa-miR-6752-5p, hsa-miR-6756-5p, hsa-miR-6760-5p, hsa-miR-6766-5p, hsa-miR-6778-5p, hsa-miR-6780b-5p, hsa-miR-6785-5p, hsa-miR-6797-5p, hsa-miR-6803-5p, hsa-miR-6825-5p, hsa-miR-6835-5p, hsa-miR-6842-5p, hsa-miR-6880-5p, hsa-miR-6882-5p, hsa-miR-6883-5p, hsa-miR-7110-5p, hsa-miR-7150, hsa-miR-8071, hsa-miR-8085,
hsa-miR-92a-1-5p, hsa-miR-92a-2-5p, hsa-miR-937-5p
